Set: EIF3K human tf ARCHS4 coexpression
Species: Homo sapiens
Database: Enrichr library ARCHS4 TFs Coexp
Set type: genes whose expression correlates most with the named gene across public RNA-seq samples
Resource: http://amp.pharm.mssm.edu/archs4

Genes (299):
ANAPC11, TBCAP1, RPS27A, RP11-425L10.1, RPL13A, CTC-448F2.3, MRPL33, TMEM14C, RP11-218F4.2, COA4, NDUFB11, MRPS21, NDUFB10, MRPS18A, RPS19, SEM1, RPL37A, RPS4XP1, NDUFA1, NACA, THAP11, RPL39, NAP1L2, RP11-606M12.1, CUTA,
RPL10A, RPS15, KRT18P48, RPL41, MRPL12, CTD-2666L21.3, CTA-351J1.1, NDUFB2, RPL3P7, RPS28, PIN4, LSM3, RPL21, CTA-242H14.1, POLR2F, SIGIRR, AC027612.6, RPL35A, RPL9, APRT, RPL27, NDUFA11, TRAPPC2L, LSM2, MRPL20,
CHCHD2, NDUFB9, POLR2I, TIMM8B, TMA7, EDF1, RPL36, ZMYND19, RPL23AP93, RPL10AP1, RPL36AP13, COMMD6, ELOB, SLC10A5, SLIRP, PA2G4, COX6C, NOP10, SSBP1, RPL26L1, RPL28, ALKBH7, MRPL21, NME2, AC093826.1,
ATP5MC1, TIMM13, TOMM6, LAMTOR2, RPSAP44, HIGD2A, RPL18A, RP11-253E3.1, RP11-734J24.1, UBA52, RPL32, PEBP1, RPL21P8, MRPS16, PARK7, RPS8, RPS28P7, HDDC2, RPL35, MRPL51, SNRPG, RPL23AP94, UBXN1, EIF3G, NDUFA6,
RPL19, RP11-214N15.5, POLR2J4, RPL3P4, RPL23AP12, SOD1, ATOX1, TEX29, COX8A, NDUFB4, RP11-941H19.1, ATP5ME, PSMC4, AC007387.2, CKS1B, UXT, SLC25A5, DUT, RPS18P12, STOML2, POLR2H, COX6A1, PQBP1, RP11-298I3.5, MRPL14,
ATP5PO, RPL36AL, RPL7AP33, RPL10, MRPS12, RPS4X, RP1-159A19.3, COX7A2, RPL9P7, RPLP0, RPL22, UQCRB, PSMB6, AL162151.3, TPT1P12, RP11-452G18.2, NME1, FAU, RPP21, TOMM22, SNRPC, NDUFB7, UQCR10, PSMB2, QRSL1P3,
RPL11, RPS20, RPS27, NDUFA13, TIMM50, RPL12, RP11-641D5.1, MAGOH, NDUFS8, BANF1, STRA13, RPL23AP14, MRPL36, SNRPD3, ATP5IF1, RPS16, RPL36A, MRPL27, RPL29, NHP2, NDUFA12, RPL30, SNRPD2, ROMO1, PSMA7,
RPS9, TRMT112, RPLP2, PSMB1, FAM89A, PHB1, POP7, RP11-7F17.1, RPS23, GADD45GIP1, MRPL11, ATP5PD, BOLA3, RPLP1, RPL18, ATP5PF, RPS13, NDUFA2, RPS14, RPS11, RPL12P13, TOMM7, COX14, UQCRH, EEF1GP5,
ATP5MF, BOLA2B, RPS10, RPL34, NDUFS6, RPS23P1, TOMM5, RPSAP61, RPL17, TMEM256, NDUFS5, PSMB7, PRELID1, CHCHD1, RP11-108B14.4, DCTPP1, AC016739.2, UBL5, ECI1, FBXL15, COX5B, ATP5F1E, SDHB, MCRIP2, RPL3P1,
ATP5PB, RPS25, SSNA1, MDH2, RPS3, PFDN5, COX7C, NDUFAB1, RPS17, RP4-631H13.6, RPS18, LAMTOR4, FOXJ2, HMGN1P10, COX20, DDT, COX6B1, RPL36AP43, RP11-85G20.2, RP11-373E16.1, DNAJC30, SNU13, POLR2L, RTRAF, COX4I1,
CTB-79E8.3, ATP5MJ, RP11-83J16.1, RP11-478C6.4, RP1-199J3.5, AL596220.1, RPL23A, SERF2, UQCRQ, AC009474.2, MRPS15, RP11-156G14.6, RPL27A, OXLD1, MRPS24, HNRNPH3, SNRPF, AURKAIP1, SNRPB, NDUFA3, C12orf57, SF3B6, TMEM258, VPS11, RP11-269M20.1,
RP11-188I24.1, PSMD8, RPL15, COXFA4, SF3B5, AC017080.1, TXNDC17, RPL36AP15, RPS7, POLR2J, RPL13AP5, RPL31, COX5A, RPL8, RPL7A, TIMM10, ATP5MC2, PPIG, AC007365.4, RPL37, HINT1, BTF3, MRPL52, UQCR11
